Gene list: semaphorin-plexin signaling pathway involved in neuron projection guidance (GO:1902285)
Species: Danio rerio
Database: FishEnrichr library GO Biological Process 2018
Set type: genes annotated to a Gene Ontology biological process

Genes (13):
plxnb1a, plxnb2b, plxna1b, plxnb1b, plxnc1, si:dkey-183c2, si:ch211-127b11, plxna4, plxna2, plxnb3, plxna3, plxna1a, plxnb2a.1
